# interstrand cross-link repair

Organism: Bos taurus
Source: Gene Ontology annotations
Aspect: biological process
Evidence codes: IBA biological aspect of ancestor; IEA electronic annotation; ISS sequence or structural similarity

Removal of a DNA interstrand crosslink (a covalent attachment of DNA bases on opposite strands of the DNA) and restoration of the DNA. DNA interstrand crosslinks occur when both strands of duplex DNA are covalently tethered together (e.g. by an exogenous or endogenous agent), thus preventing the strand unwinding necessary for essential DNA functions such as transcription and replication.

Genes annotated directly (8):
- ERCC6L2 (ERCC excision repair 6 like 2): involved in, IBA; IEA
- EXO5 (exonuclease 5): involved in, ISS; IBA; IEA
- FAAP20 (FA core complex associated protein 20): involved in, ISS
- FANCD2 (FA complementation group D2): involved in, IBA
- NEIL3 (nei like DNA glycosylase 3): involved in, ISS
- NUCKS1 (nuclear casein kinase and cyclin dependent kinase substrate 1): involved in, IBA
- RAD51 (RAD51 recombinase): involved in, ISS; IEA
- VCP (valosin containing protein): involved in, ISS

Genes annotated directly: involved in, IEA (21):
FIGNL1 FANCC FANCE RAD51AP1 FAAP100 FANCB FANCF FAN1 SPRTN FANCG HMCES FANCM DCLRE1B FANCA RFWD3 HROB POLN CENPS FANCL FAAP24 CENPX

Further genes annotated to more specific terms (3):
ERCC4, MCM8, MCM9

Identifier: GO:0036297
Synonyms: ICL repair
Parent terms: is a DNA repair
Child terms with annotated genes: recombinational interstrand cross-link repair (2); nucleotide-excision repair involved in interstrand cross-link repair (1)
